Organism: Xenopus tropicalis
Source: Gene Ontology annotations
Aspect: molecular function
Evidence codes: IBA biological aspect of ancestor

Genes annotated directly (1):
- pgm2 (phosphoglucomutase 2): enables, IBA

GO term: phosphopentomutase activity
Catalysis of the reaction: D-ribose 1-phosphate = D-ribose 5-phosphate. Also converts 2-deoxy-alpha-D-ribose 1-phosphate into 2-deoxy-D-ribose 5-phosphate.
Identifier: GO:0008973
Parent terms: is a intramolecular phosphotransferase activity
